Organism: Rattus norvegicus
Source: Gene Ontology annotations
Aspect: biological process
Evidence codes: IEP expression pattern

Genes annotated directly (2):
- Tg (thyroglobulin): involved in, IEP PMID:23918874
- Mmp14 (matrix metallopeptidase 14): involved in, IEP PMID:11125539

GO term: cellular response to genistein
Any process that results in a change in state or activity of a cell (in terms of movement, secretion, enzyme production, gene expression, etc.) as a result of a genistein stimulus.
Identifier: GO:0071412
Parent terms: is a response to genistein; is a cellular response to hydroxyisoflavone
